TG(20:3(5Z,8Z,11Z)/20:3n6/22:5(7Z,10Z,13Z,16Z,19Z))
Homo sapiens, Harmonizome dataset HMDB Metabolites of Enzymes

Link: http://www.hmdb.ca/metabolites/HMDB51208
Set type: metabolite
Association: protein-metabolite associations by manual literature curation
Measurement: association by literature curation

Genes (34):
- DGAT2 (diacylglycerol O-acyltransferase 2)
- CPT1A (carnitine palmitoyltransferase 1A)
- CD36 (CD36 molecule (CD36 blood group))
- MOGAT2 (monoacylglycerol O-acyltransferase 2)
- DGAT1 (diacylglycerol O-acyltransferase 1)
- MGLL (monoglyceride lipase)
- PNLIPRP2 (pancreatic lipase related protein 2 (gene/pseudogene))
- LPL (lipoprotein lipase)
- MTTP (microsomal triglyceride transfer protein)
- APOE (apolipoprotein E)
- PNPLA4 (patatin like domain 4, phospholipase and triacylglycerol lipase)
- CEL (carboxyl ester lipase)
- SLC27A1 (solute carrier family 27 member 1)
- LIPF (lipase F, gastric type)
- LIPC (lipase C, hepatic type)
- P4HB (prolyl 4-hydroxylase subunit beta)
- APOA4 (apolipoprotein A4)
- PLB1 (phospholipase B1)
- LIPG (lipase G, endothelial type)
- PNLIPRP1 (pancreatic lipase related protein 1)
- PNPLA3 (patatin like domain 3, 1-acylglycerol-3-phosphate O-acyltransferase)
- CPT1B (carnitine palmitoyltransferase 1B)
- LIPA (lipase A, lysosomal acid type)
- APOA5 (apolipoprotein A5)
- APOA1 (apolipoprotein A1)
- MOGAT3 (monoacylglycerol O-acyltransferase 3)
- MOGAT1 (monoacylglycerol O-acyltransferase 1)
- LIPE (lipase E, hormone sensitive type)
- CETP (cholesteryl ester transfer protein)
- CPT2 (carnitine palmitoyltransferase 2)
- APOC3 (apolipoprotein C3)
- CES1 (carboxylesterase 1)
- PNLIP (pancreatic lipase)
- APOB (apolipoprotein B)
